# Human papillomavirus type 41 hypothetical protein (gene: ORF E1)

Organism: Homo sapiens
Source: Enrichr library Virus-Host PPI P-HIPSTer 2020
Set type: human proteins that interact, or are predicted to interact, with a virus or viral protein
Resource: http://phipster.org/

Genes (29):
- APP (amyloid beta precursor protein)
- ATM (ATM serine/threonine kinase)
- BAG3 (BAG cochaperone 3)
- CD8A (CD8 subunit alpha)
- CFTR (CF transmembrane conductance regulator)
- CTNNB1 (catenin beta 1)
- ELAVL1 (ELAV like RNA binding protein 1)
- FN1 (fibronectin 1)
- GRB2 (growth factor receptor bound protein 2)
- MDM2 (MDM2 proto-oncogene)
- NPM1 (nucleophosmin 1)
- PSMC1 (proteasome 26S subunit, ATPase 1)
- PSMC5 (proteasome 26S subunit, ATPase 5)
- SFN (stratifin)
- SRC (SRC proto-oncogene, non-receptor tyrosine kinase)
- STAT1 (signal transducer and activator of transcription 1)
- STAT3 (signal transducer and activator of transcription 3)
- TAP2 (transporter 2, ATP binding cassette subfamily B member)
- TERF1 (telomeric repeat binding factor 1)
- TERF2 (telomeric repeat binding factor 2)
- TK1 (thymidine kinase 1)
- VCAM1 (vascular cell adhesion molecule 1)
- VCP (valosin containing protein)
- YWHAB (tyrosine 3-monooxygenase/tryptophan 5-monooxygenase activation protein beta)
- YWHAE (tyrosine 3-monooxygenase/tryptophan 5-monooxygenase activation protein epsilon)
- YWHAG (tyrosine 3-monooxygenase/tryptophan 5-monooxygenase activation protein gamma)
- YWHAH (tyrosine 3-monooxygenase/tryptophan 5-monooxygenase activation protein eta)
- YWHAQ (tyrosine 3-monooxygenase/tryptophan 5-monooxygenase activation protein theta)
- YWHAZ (tyrosine 3-monooxygenase/tryptophan 5-monooxygenase activation protein zeta)
